Organism: Macaca mulatta
Source: Gene Ontology annotations
Aspect: biological process
Evidence codes: IEA electronic annotation

Genes annotated directly (3):
- ZFP36L2 (ZFP36 ring finger protein like 2): involved in, IEA
- KMT2A (lysine methyltransferase 2A): involved in, IEA
- MFAP5 (microfibril associated protein 5): involved in, IEA

Further genes annotated to more specific terms (1):
- CDK5RAP3 (CDK5 regulatory subunit associated protein 3)

GO term: definitive hemopoiesis
A second wave of blood cell production that, in vertebrates, generates long-term hemopoietic stem cells that continuously provide erythroid, myeloid and lymphoid lineages throughout adulthood.
Identifier: GO:0060216
Synonyms: definitive haemopoiesis; definitive hematopoiesis
Parent terms: is a hemopoiesis
Child terms with annotated genes: definitive erythrocyte differentiation (1)
